# ML-2

Organism: Homo sapiens
Source: Harmonizome dataset COSMIC Cell Line Gene CNV Profiles
Set type: cell line
Association: gene-cell line associations by copy number variation of gene across cell lines
Measurement: copy number variation by microarray

Low copy number (4):
RHD, TRGC2, TARP, ALG1L2
